Organism: Homo sapiens
Source: ChEA3, ARCHS4 co-expression library
Content: the 300 genes whose expression follows the factor's most closely across public RNA-seq samples

Co-expressed genes (300):
COL5A2, KIFC3, SLC9A3, GDA, GALC, PKD1P1, COL4A6, COL4A5, CDH11, ASPH, OGT, ABCC2, MAFK, SRXN1, CPNE7, FLNB, DGKD, SCARA5, GLP2R, CPS1, MAGEA1, CLPTM1LP1, CHTF18, UCHL1, KIF26A,
HSF4, NR0B1, EXO1, EPB41L3, GSG1L2, SERPINB11, SRC, G6PD, LAMA5, SRSF2, SLC7A11, UNKL, P3H2, IQGAP3, FKBP10, ADAM15, HHIPL2, MTA1, OPLAH, INF2, CTSL, KHDC4, LRP8, NDOR1, TXNRD1,
MAN2C1, CLUH, XRCC3, GPC1, SREBF1, HR, HJURP, FAM156A, NSUN5P1, PYGB, DEPDC1, MIXL1, TXLNGY, SLC39A8, OLFML2A, PFAS, WDR90, RHOT2, LAMA1, DNAH17, GOLGA2P7, PKMYT1, GRAMD1B, MOGS, DYNC1H1,
LAMC1, CYP4F11, IARS2, ADGRD1, DUS1L, GSR, KLHL17, NECAB3, BEGAIN, TELO2, HSPD1, SHC1, MAPK12, SAPCD2, TRIM16L, TMEM259, ARHGAP4, MAFG, DPY19L1, TKT, OSBPL5, PDE4D, LAMC3, GOLGA2P10, CREBZF,
SELENOI, TNPO1, CHML, EDC4, ZBTB41, ENTR1, TSPAN4, LRRC45, SPATA20, ZNF598, EPGN, CDH24, PILRB, STARD4, MYO19, SCARB1, FBXL8, SLC17A9, ARFGAP1, PROCR, ALDH3A1, CD70, FANCA, NKX1-2, MYBBP1A,
AKR1B10, SLC16A4, CTSC, QSOX2, SLC6A6, POLRMT, ABCB6, AKT1, SLC4A2, NEURL4, KCNE4, PYCR1, TYSND1, AKR1C3, TRAP1, MFF, HSPA9, FASTK, LRFN4, GSTM3P1, PKN3, ABCC3, GREM2, ATAD3B, TRIM16,
CSRP1, ENTPD6, LIF, RCCD1, E2F1, RECQL4, FBXW5, MID1IP1, EME2, SCCPDH, DPP7, NEIL3, SRSF1, ETV4, FGF4, STK25, ULK1, CBX3P9, ARRDC2, E2F4, GAPDH, POLD1, THOP1, ABCD1P5, DNAJA3,
PISD, MTHFD2, SLC16A6, IRAK1, PRKACG, PPP1R26, LGALS3BP, KAZALD1, AKAP17A, PTGES2, FGF6, P2RX6, GIGYF1, MAT2A, NPHP4, TMPO, SLC25A29, GLCE, PKD1, SLC16A3, GPD2, SLC75A1, CENPT, HDAC10, SNAPC4,
AGFG1, PKD1P6, FHOD1, ADAM23, AKR1C1, ANTXR1, COMTD1, LRPPRC, RRM2P2, FTH1P23, OR10J3, CPSF6, PIEZO1, LCN1, NPIPA1, E4F1, CANX, LZTS2, WDR62, MAGEB3, CAD, RHBDF1, CAMKK1, ME1, FTH1P10,
PHB2, ANKS6, CBX2, NPM1, TRAF7, SNX5, LIMCH1, FSTL4, EPDR1, SEMA3D, KAT2A, NOTCH3, MCAM, ADCY3, PYCR2, PTAR1, ACAP3, PCID2, URB1, FASTKD4, TMEM129, CCT3, SENP3, PTENP1, GALNT14,
ODC1, ANAPC2, LTB4R2, DGKQ, PHKA1, IPO4, RUVBL1, DUSP4, VDAC1, MCIDAS, GCN1, ADRA2C, SP5, PRKAB2, HIP1R, CLK2, P4HB, TGFBI, TCIRG1, DDX11, PDIA4, AMER1, ATAD3A, XPO1, TNFAIP2,
INTS1, CREG1, DDX21, SOCS4, PUS1, ZNF692, NUFIP2, CDCA7, TRMT61A, PLCD3, DDX54, DHX37, NQO1, TRIP13, LONP1, RFC3, XPOT, CAPN15, TRIP6, CCDC68, TNFSF9, PDE3A, OSGIN1, DOC2B, TRIM28

Transcription factor: TBXT (T-box transcription factor T)
